Organism: Staphylococcus aureus USA300
Source: iModulonDB, dataset staph_precise165
Method: independent component analysis of an RNA expression compendium
Expression variance explained: 2.79%

Member genes:
- rpsF (USA300HOU_RS01935): 30S ribosomal protein S6 [Translation, ribosomal structure and biogenesis]
- rpsR (USA300HOU_RS01945): 30S ribosomal protein S18 [Translation, ribosomal structure and biogenesis]
- rpsB (USA300HOU_RS06325): 30S ribosomal protein S2 [Translation, ribosomal structure and biogenesis]
- rpsO (USA300HOU_RS06415): 30S ribosomal protein S15 [Translation, ribosomal structure and biogenesis]
- USA300HOU_RS07505: hypothetical protein
- USA300HOU_RS07585: hypothetical protein
- rplU (USA300HOU_RS08760): 50S ribosomal protein L21 [Translation, ribosomal structure and biogenesis]
- rplT (USA300HOU_RS08895): 50S ribosomal protein L20 [Translation, ribosomal structure and biogenesis]
- rpmI (USA300HOU_RS08900): 50S ribosomal protein L35 [Translation, ribosomal structure and biogenesis]
- infC (USA300HOU_RS08905): translation initiation factor IF-3 [Translation, ribosomal structure and biogenesis]
- rpsD (USA300HOU_RS09120): 30S ribosomal protein S4 [Translation, ribosomal structure and biogenesis]
- cshA (USA300HOU_RS11235): DEAD/DEAH box family ATP-dependent RNA helicase [Replication, recombination and repair]
- rpsI (USA300HOU_RS12010): 30S ribosomal protein S9 [Translation, ribosomal structure and biogenesis]
- rplM (USA300HOU_RS12015): 50S ribosomal protein L13 [Translation, ribosomal structure and biogenesis]
- scaD (USA300HOU_RS12440): CHAP domain-containing protein [Cell wall/membrane/envelope biogenesis]
- rpmH (USA300HOU_RS14725): 50S ribosomal protein L34 [Translation, ribosomal structure and biogenesis]

iModulon: Translation-2 iModulon
Regulator: L20_leader
Function: Cellular Processes
Category: regulatory
Overlap with the known regulon: precision 19%, recall 100%
